Organism: Homo sapiens
Source: LncTarD

Positively regulated targets (1):
- LOXL1-AS1 (LOXL1 antisense RNA 1): Osteoarthritis, transcriptional regulation, tumorigenesis(+); PMID 32679142

Regulator (lncRNA or gene): JUND1
